GO term: GCU codon-amino acid adaptor activity
Species: Nakaseomyces glabratus CBS 138
Database: Gene Ontology annotations
Description: A triplet codon-amino acid adaptor activity that recognizes a GCU codon.
Identifier: GO:0033453
Synonyms: GCT codon-amino acid adaptor activity
Parent terms: is a triplet codon-amino acid adaptor activity
Aspect: molecular function
Evidence codes: ISM sequence model

Genes annotated directly (10):
- tA(AGC)2 (tRNA-Ala): enables, ISM PMID:9023104
- tA(AGC)3 (tRNA-Ala): enables, ISM PMID:9023104
- tA(AGC)5 (tRNA-Ala): enables, ISM PMID:9023104
- tA(AGC)8 (tRNA-Ala): enables, ISM PMID:9023104
- tA(AGC)4 (tRNA-Ala): enables, ISM PMID:9023104
- tA(AGC)9 (tRNA-Ala): enables, ISM PMID:9023104
- tA(AGC)1 (tRNA-Ala): enables, ISM PMID:9023104
- tA(AGC)6 (tRNA-Ala): enables, ISM PMID:9023104
- tA(AGC)10 (tRNA-Ala): enables, ISM PMID:9023104
- tA(AGC)7 (tRNA-Ala): enables, ISM PMID:9023104
